# biliary tract cancer

Organism: Xenopus tropicalis
Source: Alliance of Genome Resources disease annotations
Evidence codes: IEA electronic annotation

A hepatobiliary system cancer that results in malignant growth located in the gallbladder or located in the bile duct.

Associated genes (3):
- cyp1a1 (cytochrome P450 family 1 subfamily A member 1): implicated via orthology, IEA based on CYP1A1 (Hsa)
- ppard (peroxisome proliferator activated receptor delta): marker via orthology, IEA based on PPARD (Hsa)
- apob (apolipoprotein B): marker via orthology, IEA based on APOB (Hsa)

Further genes annotated to more specific terms (173):
abcc2, abo, abo.2, abo.4, ace, actr3, adrb2, alb, alox5, antxr1, anxa2, apc, apoa1, apoe, arid1a, asph, atg101, axin2, bap1, becn1, birc2, braf, bub1b, calr, ccr2,
cdk1, cdkn2b, cfl1, clptm1l, cst8, cycs, cyct, cyp17a1, ddr2, dpyd, egf, epo, epor, ezh2, fas, faslg, fgf2, foxp3, fscn1, fut1, fut2, gata6, gli1, gpx3, gstm1,
hdac6, hgf, hsp90aa1, hsp90ab1, idh1, idh2, ifitm1, il10, il1r2, il4r, il6, ins, junb, keap1, kit, kmt2c, kras, krt7, LOC100485197, LOC100485319, LOC100485356, LOC100485405, LOC100487812, LOC100488106, LOC100490280,
LOC100490385, LOC100491571, LOC100491742, LOC100491908, LOC100492329, LOC100492907, LOC100494747, LOC100495232, LOC100495470, LOC100497569, LOC100497756, LOC100498083, LOC100498223, LOC100498375, LOC101730710, LOC101730924, LOC101730988, LOC101734865, LOC105945797, LOC105948365, LOC108647333, LOC116406450, LOC116406760, LOC116409832, LOC116412004,
LOC116412104, LOC496623, lrp1b, mdm2, met, mgmt, mki67, mmp2, mmp9.2, mthfr, mtus1, muc1, muc17, muc2, muc4, muc4.2, muc5ac, muc6, ncam1, nos2, notch1, nr1h4, ogg1, osbp2, panx2,
pawr, pbrm1, pir, ppia, ppp3ca, prex2, prss1, prss2, prss56, ptch1, pten, ptgds, ptgs2, rac1, rassf8, rbp4, rictor, rnf43, runx1, runx3, slc4a4, slc60a1, slc7a5, smad4, socs3,
sox17a, sox17b, sox2, tep1, tert, tgfa, tgfb1, tgfbr2, thbs1, tjp1, tnc, try10, ttr, tymp, ubr5, ugt1a1, wdhd1, wnt9a, XB22062350, XB5857568, XB990108, xpo1, xrcc1

Identifier: DOID:4607
Synonyms: malignant tumour of biliary tract
Parent terms: is a hepatobiliary system cancer
Child terms with annotated genes: gallbladder cancer (47); bile duct cancer (135)
